# Tuberculoma

Organism: Homo sapiens
Source: Harmonizome dataset DisGeNET Gene-Disease Associations
Set type: disease
Association: gene-disease associations curated from genetic association studies
Measurement: genetic association by data aggregation from genome-wide association and other genetic association studies

Genes (8):
CCL2, CCL3, CXCL8, IL6, NAT2, PLXNA2, TNF, VEGFA

Link: https://www.disgenet.org/browser/0/1/0/C0041295
